Gene set: Neuroepithelioma
Species: Homo sapiens
Database: Enrichr library Rare Diseases GeneRIF Gene Lists
Set type: genes associated with a disease
Resource: https://www.ncbi.nlm.nih.gov/gene/about-generif

Genes (17):
- CASP9 (caspase 9)
- GRB2 (growth factor receptor bound protein 2)
- HGF (hepatocyte growth factor)
- IGF1 (insulin like growth factor 1)
- IGF1R (insulin like growth factor 1 receptor)
- IGFBP2 (insulin like growth factor binding protein 2)
- ITGA6 (integrin subunit alpha 6)
- ITGB4 (integrin subunit beta 4)
- LEP (leptin)
- LIF (LIF interleukin 6 family cytokine)
- MELTF (melanotransferrin)
- MIR132 (microRNA 132)
- NDRG1 (N-myc downstream regulated 1)
- NET1 (neuroepithelial cell transforming 1)
- NOS1 (nitric oxide synthase 1)
- STAT3 (signal transducer and activator of transcription 3)
- UGCG (UDP-glucose ceramide glucosyltransferase)
